RNA 7-methylguanosine cap binding (GO:0000340)
Caenorhabditis elegans, WormEnrichr library Coexpression Predicted GO Molecular Function 2018

Set type: genes predicted for the term from their co-expression with genes already linked to it

Genes (73):
tomm-20, mrpl-18, hda-10, W09C3.4, cyn-13, rnp-4, Y48A6B.3, ari-1.4, psf-2, rps-29, dscc-1, rpb-11, arx-7, air-2, scc-1, R12E2.13, xpa-1, taf-6.1, tipn-1, dkc-1, pbs-1, nono-1, hpo-18, sucl-2, C47G2.3,
gtf-2H4, rpb-12, Y49F6B.9, rsp-5, lpd-6, lsm-1, dna-2, swsn-2.2, cpf-2, ced-9, Y48B6A.13, natb-1, F35H10.5, par-2, crn-1, lsm-4, dxbp-1, such-1, snr-3, agt-1, lsm-5, F37F2.2, chk-1, snr-5, cyk-4,
R02D3.8, ddx-35, inx-2, F52C12.6, C01G10.7, pig-1, metl-1, garr-1, pot-1, mals-1, cdk-9, R05H5.4, rnf-113, polh-1, exo-3, mog-2, rpb-3, xpb-1, daf-31, rpc-11, arx-5, rnp-2, csn-5
